# hemochromatosis

Organism: Homo sapiens
Source: Harmonizome dataset DISEASES Text-mining Gene-Disease Association Evidence Scores
Set type: disease
Association: gene-disease associations from automated text-mining of biomedical literature
Measurement: association by text-mining

A metal metabolism disorder characterized by the accumulation of iron in various organs of the body. (Human Disease Ontology, DOID_2352)

Genes (129):
- HFE (homeostatic iron regulator)
- TF (transferrin)
- HAMP (hepcidin antimicrobial peptide)
- TFR2 (transferrin receptor 2)
- HJV (hemojuvelin BMP co-receptor)
- FTL (ferritin light chain)
- FTH1 (ferritin heavy chain 1)
- SLC40A1 (solute carrier family 40 member 1)
- TFRC (transferrin receptor)
- SLC11A2 (solute carrier family 11 member 2)
- CYBRD1 (cytochrome b reductase 1)
- HEPH (hephaestin)
- TMPRSS6 (transmembrane serine protease 6)
- UROD (uroporphyrinogen decarboxylase)
- CASR (calcium sensing receptor)
- HCG4P11 (HLA complex group 4 pseudogene 11)
- HLA-F (major histocompatibility complex, class I, F)
- HLA-A (major histocompatibility complex, class I, A)
- UBE2D1 (ubiquitin conjugating enzyme E2 D1)
- BMP6 (bone morphogenetic protein 6)
- CP (ceruloplasmin)
- HLA-B (major histocompatibility complex, class I, B)
- B2M (beta-2-microglobulin)
- HMGN4 (high mobility group nucleosomal binding domain 4)
- HLA-C (major histocompatibility complex, class I, C)
- SEC23B (SEC23 homolog B, COPII component)
- ACO1 (aconitase 1)
- PKLR (pyruvate kinase L/R)
- AFP (alpha fetoprotein)
- ZKSCAN8 (zinc finger with KRAB and SCAN domains 8)
- RGMB (repulsive guidance molecule BMP co-receptor b)
- GOT1 (glutamic-oxaloacetic transaminase 1)
- GOT2 (glutamic-oxaloacetic transaminase 2)
- NEO1 (neogenin 1)
- ZSCAN9 (zinc finger and SCAN domain containing 9)
- RGMA (repulsive guidance molecule BMP co-receptor a)
- WDR75 (WD repeat domain 75)
- ANKAR (ankyrin and armadillo repeat containing)
- ASNSD1 (asparagine synthetase domain containing 1)
- OSGEPL1 (O-sialoglycoprotein endopeptidase like 1)
- MFSD6 (major facilitator superfamily domain containing 6)
- NEMP2 (nuclear envelope integral membrane protein 2)
- AKAP19 (A-kinase anchoring protein 19)
- SLC39A1 (solute carrier family 39 member 1)
- INS (insulin)
- H1-6 (H1.6 linker histone, cluster member)
- LINC02914 (long independently transcribed non-coding RNA 2914)
- GGT1 (gamma-glutamyltransferase 1)
- CD80 (CD80 molecule)
- DIRC1 (disrupted in renal carcinoma 1)
- PKM (pyruvate kinase M1/2)
- F5 (coagulation factor V)
- ARL6IP5 (ARF like GTPase 6 interacting protein 5)
- MED9 (mediator complex subunit 9)
- HPX (hemopexin)
- HLA-E (major histocompatibility complex, class I, E)
- ALAS2 (5'-aminolevulinate synthase 2)
- ATP7A (ATPase copper transporting alpha)
- ATP7B (ATPase copper transporting beta)
- F2 (coagulation factor II, thrombin)
- TEX14 (testis expressed 14, intercellular bridge forming factor)
- ALAD (aminolevulinate dehydratase)
- USF2 (upstream transcription factor 2, c-fos interacting)
- HP (haptoglobin)
- HPR (haptoglobin-related protein)
- HMOX2 (heme oxygenase 2)
- PARD6G (par-6 family cell polarity regulator gamma)
- UBE2J1 (ubiquitin conjugating enzyme E2 J1)
- PANK1 (pantothenate kinase 1)
- SLC34A1 (solute carrier family 34 member 1)
- SFXN1 (sideroflexin 1)
- BMP2 (bone morphogenetic protein 2)
- SLC39A14 (solute carrier family 39 member 14)
- GDF15 (growth differentiation factor 15)
- SMAD9 (SMAD family member 9)
- SLC11A1 (solute carrier family 11 member 1)
- DGUOK (deoxyguanosine kinase)
- NAB1 (NGFI-A binding protein 1)
- FXN (frataxin)
- CDAN1 (codanin 1)
- ORMDL1 (ORMDL sphingolipid biosynthesis regulator 1)
- INPP1 (inositol polyphosphate-1-phosphatase)
- HIBCH (3-hydroxyisobutyryl-CoA hydrolase)
- GGT2P (gamma-glutamyltransferase 2, pseudogene)
- ANKH (ANKH inorganic pyrophosphate transport regulator)
- BMPR1A (bone morphogenetic protein receptor type 1A)
- ALB (albumin)
- SMAD5 (SMAD family member 5)
- BDH2 (3-hydroxybutyrate dehydrogenase 2)
- SKIC3 (SKI3 subunit of superkiller complex)
- GULP1 (GULP PTB domain containing engulfment adaptor 1)
- IREB2 (iron responsive element binding protein 2)
- SCARA5 (scavenger receptor class A member 5)
- SLC5A6 (solute carrier family 5 member 6)
- ALPG (alkaline phosphatase, germ cell)
- ALPP (alkaline phosphatase, placental)
- ALPL (alkaline phosphatase, biomineralization associated)
- GNRH1 (gonadotropin releasing hormone 1)
- SLC7A11 (solute carrier family 7 member 11)
- HMGN2 (high mobility group nucleosomal binding domain 2)
- SLC46A1 (solute carrier family 46 member 1)
- GCG (glucagon)
- F13A1 (coagulation factor XIII A chain)
- UROS (uroporphyrinogen III synthase)
- CRP (C-reactive protein)
- ZNF202 (zinc finger protein 202)
- IL6 (interleukin 6)
- FLVCR1 (FLVCR choline and heme transporter 1)
- ID1 (inhibitor of DNA binding 1)
- CCL8 (C-C motif chemokine ligand 8)
- CYP2E1 (cytochrome P450 family 2 subfamily E member 1)
- CAPNS1 (calpain small subunit 1)
- PGBD1 (piggyBac transposable element derived 1)
- HMOX1 (heme oxygenase 1)
- APOE (apolipoprotein E)
- PNPLA3 (patatin like domain 3, 1-acylglycerol-3-phosphate O-acyltransferase)
- ZNF165 (zinc finger protein 165)
- TNF (tumor necrosis factor)
- CREB3L3 (cAMP responsive element binding protein 3 like 3)
- CYP1A2 (cytochrome P450 family 1 subfamily A member 2)
- USH2A (usherin)
- NSUN2 (NOP2/Sun RNA methyltransferase 2)
- PPOX (protoporphyrinogen oxidase)
- PCSK7 (proprotein convertase subtilisin/kexin type 7)
- GRB7 (growth factor receptor bound protein 7)
- TCTA (T cell leukemia translocation altered)
- UNC13D (unc-13 homolog D)
- STEAP3 (STEAP3 metalloreductase)
- CALR (calreticulin)
